Organism: Homo sapiens
Source: Harmonizome
Gene-disease associations curated from genetic association studies

## gastritis; helicobacter infections; lymphoma, b-cell, marginal zone; stomach neoplasms
disease cluster belonging to disease group cancer (Genetic Association Database)
Genes: MALT1

## coronary disease; coronary heart disease; hyperlipidemias; hyperlipoproteinemia type i
disease cluster belonging to disease group cardiovascular (Genetic Association Database)
Genes: ACE, AGT, AGTR1

## amyloid neuropathies; amyloid neuropathies, familial
disease cluster belonging to disease group neurological (Genetic Association Database)
Genes: TTR

## hepatitis a vaccination, humoral immune response
disease cluster belonging to disease group infection (Genetic Association Database)
Genes: IL10

## alcoholic liver diseases; alcoholism; liver cirrhosis, alcoholic; liver diseases, alcoholic; pancreatitis, alcoholic
disease cluster belonging to disease group unknown (Genetic Association Database)
Genes: CYP2E1

## diabetes complications; diabetic nephropathies;
disease cluster belonging to disease group metabolic (Genetic Association Database)
Genes: PLEKHH2

## psoriasis; arthritis, psoriatic; arthritis, inflammatory
disease cluster belonging to disease group immune (Genetic Association Database)
Genes: NOD2, SLC22A4, SLC22A5

## colorectal neoplasms; nervous system diseases
disease cluster belonging to disease group cancer (Genetic Association Database)
Genes: AGXT, GSTP1

## hyperandrogenism; insulin resistance; obesity; polycystic ovary syndrome; leanness
disease cluster belonging to disease group metabolic (Genetic Association Database)
Genes: INSR

## clonal homozygosity of rectal cell carcinoma
disease cluster belonging to disease group cancer (Genetic Association Database)
Genes: NRAS

## bronchopulmonary dysplasia; resp distress syndrome neonatal; respiratory distress syndrome, newborn; respiratory tract infections
disease cluster belonging to disease group unknown (Genetic Association Database)
Genes: MBL2

## hiv; cyp3a activity
disease cluster belonging to disease group infection (Genetic Association Database)
Genes: ABCB1

## t-cell non-hodgkin's lymphomas
disease cluster belonging to disease group cancer (Genetic Association Database)
Genes: TRB, TRG

## decreased apoptosis.
less than normal cell death (Mammalian Phenotype Ontology, MP_0006043)
Genes: KRAS

## lipoproteins and plasma lipids
disease cluster belonging to disease group metabolic (Genetic Association Database)
Genes: CETP

## chronic renal failure; hyperparathyroidism; kidney failure, chronic
disease cluster belonging to disease group renal (Genetic Association Database)
Genes: VDR

## cardiovascular diseases; inflammation; insulin resistance
disease cluster belonging to disease group cardiovascular (Genetic Association Database)
Genes: MBL2

## eclampsia; hellp syndrome; pre-eclampsia
disease cluster belonging to disease group reproduction (Genetic Association Database)
Genes: GSTM1, GSTT1, LTA, TNF

## coronary artery disease; insulin resistance
disease cluster belonging to disease group cardiovascular (Genetic Association Database)
Genes: FABP2, IL6, PPARG

## diabetes mellitus, type 2; polycystic ovary syndrome
disease cluster belonging to disease group metabolic (Genetic Association Database)
Genes: KCNJ11, TCF7L2

## attention deficit disorder; conduct disorder; oppositional defiant disorder
disease cluster belonging to disease group psych (Genetic Association Database)
Genes: CYP2J2, PSEN1

## cystic fibrosis; urogenital abnormalities
disease cluster belonging to disease group other (Genetic Association Database)
Genes: CFTR, EDNRA, TGFB1

## breast neoplasms; mammary neoplasms; neoplasm recurrence, local
disease cluster belonging to disease group cancer (Genetic Association Database)
Genes: CYP2D6

## sepsis; shock, septic
disease cluster belonging to disease group immune (Genetic Association Database)
Genes: ACE

## fanconi anemia; fanconi's anemia; hematologic diseases
disease cluster belonging to disease group hematological (Genetic Association Database)
Genes: GSTM1, GSTP1, GSTT1

## metastatic breast cancer
disease cluster belonging to disease group cancer (Genetic Association Database)
Genes: VDR

## community-acquired infections; pneumonia, bacterial; sepsis
disease cluster belonging to disease group infection (Genetic Association Database)
Genes: FCGR2A

## brain damage, chronic; hypoxia-ischemia, brain; infant, newborn, diseases
disease cluster belonging to disease group neurological (Genetic Association Database)
Genes: MTHFR

## body mass; insulin
disease cluster belonging to disease group normalvariation (Genetic Association Database)
Genes: ADIPOQ, FABP2, FABP4, PPARG

## colorectal cancer: association
disease cluster belonging to disease group cancer (Genetic Association Database)
Genes: TGFB1


Collection: GAD Gene-Disease Associations
